Organism: Homo sapiens
Source: Harmonizome dataset HMDB Metabolites of Enzymes
Set type: metabolite
Association: protein-metabolite associations by manual literature curation
Measurement: association by literature curation

Genes (34):
APOB, CEL, MOGAT1, SLC27A1, APOA4, CPT1A, PLB1, LIPA, CPT2, DGAT1, APOC3, DGAT2, CETP, PNLIP, LIPE, PNPLA3, LPL, PNLIPRP1, MOGAT2, P4HB, APOE, LIPF, LIPC, MOGAT3, APOA5,
LIPG, MTTP, CES1, APOA1, CD36, PNPLA4, PNLIPRP2, CPT1B, MGLL

Gene set: TG(22:0/o-18:0/20:3n6)
Link: http://www.hmdb.ca/metabolites/HMDB46994
